microRNA set: GO0008033 trna processing
Species: Homo sapiens
Database: miEAA, miRWalk GO mature

microRNAs (46):
- hsa-let-7b-5p
- hsa-let-7e-5p
- hsa-miR-1-3p
- hsa-miR-106b-5p
- hsa-miR-1226-3p
- hsa-miR-124-3p
- hsa-miR-128-3p
- hsa-miR-155-5p
- hsa-miR-15a-5p
- hsa-miR-16-5p
- hsa-miR-17-5p
- hsa-miR-181b-5p
- hsa-miR-183-5p
- hsa-miR-186-5p
- hsa-miR-193b-3p
- hsa-miR-196b-5p
- hsa-miR-20a-5p
- hsa-miR-24-3p
- hsa-miR-26a-5p
- hsa-miR-26b-5p
- hsa-miR-296-3p
- hsa-miR-29a-3p
- hsa-miR-30a-5p
- hsa-miR-32-5p
- hsa-miR-320a-3p
- hsa-miR-324-3p
- hsa-miR-324-5p
- hsa-miR-326
- hsa-miR-328-3p
- hsa-miR-331-3p
- hsa-miR-335-5p
- hsa-miR-34a-5p
- hsa-miR-3615
- hsa-miR-421
- hsa-miR-484
- hsa-miR-505-3p
- hsa-miR-615-3p
- hsa-miR-7-5p
- hsa-miR-744-5p
- hsa-miR-766-3p
- hsa-miR-877-3p
- hsa-miR-92a-3p
- hsa-miR-92b-3p
- hsa-miR-93-3p
- hsa-miR-93-5p
- hsa-miR-98-5p
